Organism: Mus musculus
Source: Gene Ontology annotations
Aspect: biological process
Further genes annotated only to more specific terms: 938
Evidence codes: IEA electronic annotation

Genes annotated directly: involved in, IEA (12):
Hgf, Macf1, Met, Mul1, Pgf, Pik3cd, Prkn, Sema3a, Sema3b, Sema3d, Sema3e, Sema3g

GO term: regulation of anatomical structure morphogenesis
Any process that modulates the frequency, rate or extent of anatomical structure morphogenesis.
Identifier: GO:0022603
Synonyms: regulation of morphogenesis
Parent terms: is a regulation of developmental process
Regulates: regulates anatomical structure morphogenesis
Child terms with annotated genes: inhibition of neuroepithelial cell differentiation (3); regulation of germinal center formation (10); regulation of gastrulation (14); regulation of mitochondrial fusion (18); regulation of somitogenesis (7); regulation of cell morphogenesis (277); regulation of angiogenesis (325); regulation of sprouting of injured axon (6); regulation of dendrite morphogenesis (108); regulation of axonogenesis (176); regulation of blood vessel remodeling (10); regulation of morphogenesis of a branching structure (66); regulation of dendritic spine morphogenesis (69); regulation of hair follicle placode formation (1); regulation of mitochondrial fission (38); regulation of neural crest formation (1); regulation of lymphangiogenesis (7); regulation of morphogenesis of an epithelium (76); regulation of artery morphogenesis (10); regulation of animal organ morphogenesis (98); negative regulation of blood vessel morphogenesis (120); regulation of optic nerve formation (1)
